oxidoreductase activity, acting on NAD(P)H, oxygen as acceptor
Aspergillus nidulans FGSC A4, Gene Ontology annotations

Catalysis of an oxidation-reduction (redox) reaction in which NADH or NADPH acts as a hydrogen or electron donor and reduces an oxygen molecule.

Identifier: GO:0050664
Parent terms: is a oxidoreductase activity, acting on NAD(P)H
Child terms with annotated genes: superoxide-generating NAD(P)H oxidase activity (1)
Aspect: molecular function
Evidence codes: IBA biological aspect of ancestor

Genes annotated directly: enables, IBA (13):
- ANIA_08819 (putative carbonyl reductase)
- ANIA_08113 (uncharacterized protein)
- ANIA_05017 (uncharacterized protein)
- ANIA_01831 (oxidoreductase, short chain dehydrogenase/reductase family)
- ANIA_05557 (SDR family NAD(P)-dependent oxidoreductase)
- ANIA_08110 (uncharacterized protein)
- ANIA_03312 (uncharacterized protein)
- ANIA_01677 (putative short chain dehydrogenase)
- ANIA_02177 (putative short chain dehydrogenase/oxidoreductase)
- ANIA_09357 (SDR family oxidoreductase)
- ANIA_07590 (SDR family oxidoreductase)
- ANIA_05547 (uncharacterized protein)
- ANIA_08815 (aromatic alcohol reductase)

Further genes annotated to more specific terms (1):
ANIA_05457
